Gene list: CREB3L3 human tf ARCHS4 coexpression
Species: Homo sapiens
Database: Enrichr library ARCHS4 TFs Coexp
Set type: genes whose expression correlates most with the named gene across public RNA-seq samples
Resource: http://amp.pharm.mssm.edu/archs4

Genes (299):
A1CF, AADAC, ABCG2, ABCG5, ABCG8, AC007325.2, AC236040.1, ACAA1, ACE, ACE2, ACSL5, ACY1, ADAMDEC1, ADGRG7, ADH1C, ADH6, AFM, AGPAT2, AGXT, AGXT2, AKR7A3, AMBP, AMN, ANG, ANGPTL3,
ANO9, ANPEP, AOC1, APCS, APOA4, APOA5, APOBEC1, APOC4-APOC2, APOF, APOH, ARHGEF16, ASGR1, ASGR2, B3GALT5, BAIAP2L2, BTNL3, BTNL8, C11orf86, C17orf78, C1orf115, C2, C3P1, C4BPA, C5, C6,
C8A, C8B, C8G, C9, CAPN5, CBR1, CCL15-CCL14, CCL25, CDC42EP5, CDH17, CDHR2, CDHR5, CDX1, CDX2, CES2, CFHR1, CFHR2, CFHR3, CFHR4, CFHR5, CGN, CHP2, CIDEB, CLCA1, CLDN15,
CLDN7, CLRN3, CMBL, CPB2, CPN1, CPO, CRYL1, CYP2C18, CYP2C9, CYP2D6, CYP2E1, CYP2J2, CYP3A5, CYP4A11, CYP4F12, CYP4F2, DEFA5, DEFA6, DGAT1, DHRS11, DMBT1, DPEP1, DPP4, DPYS, DQX1,
ENPEP, ENPP7, ENTPD5, ENTPD8, EPCAM, EPHX2, EPS8L2, EPS8L3, ERICH4, F12, F2, F7, F9, FABP1, FABP2, FABP6, FAM3B, FCGBP, FGA, FGG, FGL1, FMO3, FMO5, FTCD, G6PC1,
GBA3, GCGR, GCKR, GDA, GIPC2, GJB1, GLYCTK, GNA11, GOLT1A, GPA33, GPT, GSTA1, GUCA2A, GUCA2B, GUCY2C, HAAO, HAO1, HEPH, HGFAC, HHLA2, HKDC1, HNF4A, HNF4G, HP, HPN,
HPR, HPX, HRG, HSD17B11, HSD17B6, IHH, IL22RA1, INAVA, INHBC, ISX, ITIH1, ITIH3, ITIH4, ITLN1, ITLN2, KCNJ13, KHK, KNG1, LBP, LGALS4, LRG1, LRRC19, LRRC66, MAOA, MAOB,
MAT1A, MBL2, MEP1A, MEP1B, MGAM, MGAT4B, MISP, MLXIPL, MOGAT2, MS4A10, MST1, MTARC2, MTMR11, MTTP, MUC13, MUC17, MUC2, MUC3A, MYO15B, MYO1A, NAALADL1, NAGS, NAT2, NHERF4, NLRP6,
NR1H4, NR1I2, OAT, OLFM4, ORM1, ORM2, OTC, PAH, PBLD, PCK1, PCK2, PDZK1, PEPD, PHGR1, PLA2G12B, PLA2G2A, PLB1, PLCB3, PLG, PLGLB2, PLS1, PON1, PPP1R14D, PRAP1, PROC,
PRR15L, PTPRH, RBP2, REEP6, REG3A, REG4, RNF128, RP11-407N17.3, RP11-77K12.7, RP4-608O15.3, RP5-966M1.6, SAA4, SDCBP2, SELENOP, SEMA4G, SERPINA1, SERPINA11, SERPINA6, SERPINC1, SERPINF2, SI, SLC10A2, SLC13A1, SLC13A2, SLC15A1,
SLC17A2, SLC17A4, SLC1A1, SLC22A7, SLC23A1, SLC25A47, SLC28A1, SLC2A2, SLC38A3, SLC39A5, SLC3A1, SLC46A3, SLC51B, SLC5A1, SLC5A12, SLC5A9, SLC67A1, SLC6A19, SLC7A9, SMIM24, SOWAHA, SPINK4, SULT1A2, SULT2A1, TDP2,
TFF3, TM4SF20, TM4SF5, TM6SF2, TMEM176A, TMEM253, TMEM37, TMEM82, TMIGD1, TRIM15, TSPAN8, TST, UGT1A4, UGT1A5, UGT2A3, UGT2B17, UNC5CL, URAD, USH1C, VIL1, VNN1, VTN, XDH, XPNPEP2
